Organism: Mus musculus
Source: MSigDB 2026.2.Mm, Mammalian Phenotype Ontology

Members (43):
Acacb, Adcyap1, Apoc3, Arrdc3, Bag3, Bcs1l, C1ql4, C1qtnf12, Cacna1c, Cd36, Cltrn, Cnot6l, Edn2, Epm2a, Ffar3, Fgf21, Gck, Glis3, Gpam, Hnf4a, Hprt1, Ins2, Insr, Klf15, Lepr,
Lmna, Mpc2, Ncor1, Oxct1, Pck1, Pdk4, Pex11a, Phkb, Pnpla7, Prkag2, Pygl, Rgs16, Scd1, Sod2, Srebf1, Tnks, Txnip, Zbtb20

Gene list: MP_KETOSIS
an abnormal increase of ketone bodies in the body tissues; it is typically pathological in conditions such as diabetes, or may be the consequence of a diet that is very low in carbohydrates
Exact source: MP:0030970
